Organism: Caenorhabditis elegans
Source: Gene Ontology annotations
Aspect: biological process
Evidence codes: IBA biological aspect of ancestor; IEA electronic annotation

Genes annotated directly (2):
- parg-1 (Poly(ADP-ribose) glycohydrolase 1;poly(ADP-ribose) glycohydrolase): involved in, IEA; IBA
- parg-2 (Poly(ADP-ribose) glycohydrolase 2): involved in, IEA; IBA

Further genes annotated to more specific terms (22):
- swsn-6 (Actin-related protein 4)
- swsn-7 (ARID domain-containing protein;SWI/SNF chromatin remodeling complex subunit swsn-7)
- wapl-1 (WAPL domain-containing protein;Wings apart-like protein homolog 1)
- swsn-3 (HMG box domain-containing protein)
- snfc-5 (SWI/SNF Subunit INI1 DNA binding domain-containing protein)
- swsn-2.2 (SWI/SNF chromatin-remodeling accessory subunit 2)
- swsn-4 (SWI/SNF chromatin remodeling complex core catalytic subunit swsn-4)
- brc-1 (Breast cancer type 1 susceptibility protein homolog;RING-type E3 ubiquitin transferase BRCA1)
- phf-10 (PHD finger protein 10;PHD-type domain-containing protein)
- pcn-1 (Proliferating cell nuclear antigen)
- swsn-9 (Bromo domain-containing protein)
- let-526 (ARID domain-containing protein)
- swsn-1 (SANT domain-containing protein;SWI/SNF complex subunit SMARCC2;SWIRM-assoc_1 domain-containing protein)
- smk-1 (Serine/threonine-protein phosphatase 4 regulatory subunit 3-like central domain-containing protein)
- ham-3 (SWI/SNF chromatin-remodeling accessory subunit 1)
- pbrm-1 (Bromo domain-containing protein;HMG box domain-containing protein)
- eya-1 (Protein phosphatase eya-1)
- brd-1 (BRCA1-associated RING domain protein 1)
- nmad-1 (DNA N6-methyl adenine demethylase)
- dpff-1 (Zinc finger protein dpff-1)
- ubql-1 (Ubiquilin)
- rtel-1 (Regulator of telomere elongation helicase 1 homolog)

GO term: regulation of DNA repair
Any process that modulates the frequency, rate or extent of DNA repair.
Identifier: GO:0006282
Parent terms: is a regulation of DNA metabolic process; is a regulation of cellular response to stress
Regulates: regulates DNA repair
Child terms with annotated genes: negative regulation of DNA repair (1); positive regulation of DNA repair (19); regulation of double-strand break repair (20); regulation of nucleotide-excision repair (13)
